# NFE2L1 (NFE2 like bZIP transcription factor 1)

Organism: Homo sapiens
Source: TransmiR v3, ChIP-seq

Level 1: binding at a predicted promoter (23):
- hsa-mir-568
- hsa-mir-5186
- hsa-mir-6771
- hsa-mir-6724-3
- hsa-mir-4796
- hsa-mir-10401
- hsa-mir-612
- hsa-mir-12136
- hsa-mir-1302-3
- hsa-mir-6724-1
- hsa-mir-2467
- hsa-mir-7-3
- hsa-mir-3648-1
- hsa-mir-4440
- hsa-mir-4793
- hsa-mir-4441
- hsa-mir-4520-2
- hsa-mir-4435-1
- hsa-mir-6728
- hsa-mir-6846
- hsa-mir-32
- hsa-mir-4485
- hsa-mir-626

Level 2: binding at a promoter supported by high-throughput data (11):
- hsa-mir-4458
- hsa-mir-4503
- hsa-mir-4727
- hsa-mir-4774
- hsa-mir-4779
- hsa-mir-5000
- hsa-mir-5001
- hsa-mir-636
- hsa-mir-6512
- hsa-mir-6516
- hsa-mir-761
